# CASP8

Organism: Homo sapiens
Source: Harmonizome dataset Hub Proteins Protein-Protein Interactions
Set type: hub protein
Association: protein-hub protein associations from aggregated protein-protein interaction data
Measurement: association by data aggregation

caspase 8, apoptosis-related cysteine peptidase. This gene encodes a member of the cysteine-aspartic acid protease (caspase) family. Sequential activation of caspases plays a central role in the execution-phase of cell apoptosis. Caspases exist as inactive proenzymes composed of a prodomain, a large protease subunit, and a small protease subunit. Activation of caspases requires proteolytic processing at conserved internal aspartic residues to generate a heterodimeric enzyme consisting of the large and small subunits. This protein is involved in the programmed cell death induced by Fas and various apoptotic stimuli. The N-terminal FADD-like death effector domain of this protein suggests that it may interact with Fas-interacting protein FADD. This protein was detected in the insoluble fraction of the affected brain region from Huntington disease patients but not in those from normal controls, which implicated the role in neurodegenerative diseases. Many alternatively spliced transcript variants encoding different isoforms have been described, although not all variants have had their full-length sequences determined. [provided by RefSeq, Jul 2008] (NCBI Entrez Gene Database, 841)

Genes (126):
- APAF1 (apoptotic peptidase activating factor 1)
- APP (amyloid beta precursor protein)
- AR (androgen receptor)
- ARHGDIA (Rho GDP dissociation inhibitor alpha)
- ATG4D (autophagy related 4D cysteine peptidase)
- ATG5 (autophagy related 5)
- BCAP31 (B cell receptor associated protein 31)
- BCL2 (BCL2 apoptosis regulator)
- BCL2L1 (BCL2 like 1)
- BFAR (bifunctional apoptosis regulator)
- BID (BH3 interacting domain death agonist)
- BIRC2 (baculoviral IAP repeat containing 2)
- BIRC6 (baculoviral IAP repeat containing 6)
- CARD11 (caspase recruitment domain family member 11)
- CASP1 (caspase 1)
- CASP10 (caspase 10)
- CASP14 (caspase 14)
- CASP2 (caspase 2)
- CASP3 (caspase 3)
- CASP4 (caspase 4)
- CASP6 (caspase 6)
- CASP7 (caspase 7)
- CASP8 (caspase 8)
- CASP8AP2 (caspase 8 associated protein 2)
- CASP9 (caspase 9)
- CDH1 (cadherin 1)
- CDH3 (cadherin 3)
- CDK1 (cyclin dependent kinase 1)
- CDK11A (cyclin dependent kinase 11A)
- CDK11B (cyclin dependent kinase 11B)
- CDK5R1 (cyclin dependent kinase 5 regulatory subunit 1)
- CDKN1B (cyclin dependent kinase inhibitor 1B)
- CFLAR (CASP8 and FADD like apoptosis regulator)
- CHD3 (chromodomain helicase DNA binding protein 3)
- CHUK (component of inhibitor of nuclear factor kappa B kinase complex)
- COPS6 (COP9 signalosome subunit 6)
- CRADD (CARD and death domain containing adaptor protein)
- CTNNB1 (catenin beta 1)
- CUL3 (cullin 3)
- DDX3X (DEAD-box helicase 3 X-linked)
- DEDD (death effector domain containing)
- DEDD2 (death effector domain containing 2)
- EDA2R (ectodysplasin A2 receptor)
- EIF2AK2 (eukaryotic translation initiation factor 2 alpha kinase 2)
- EZR (ezrin)
- FADD (Fas associated via death domain)
- FAF1 (Fas associated factor 1)
- FAS (Fas cell surface death receptor)
- FASLG (Fas ligand)
- FYN (FYN proto-oncogene, Src family tyrosine kinase)
- GMEB1 (glucocorticoid modulatory element binding protein 1)
- GRIA1 (glutamate ionotropic receptor AMPA type subunit 1)
- GZMB (granzyme B)
- HDAC7 (histone deacetylase 7)
- HIP1 (huntingtin interacting protein 1)
- IFT57 (intraflagellar transport 57)
- IKBKB (inhibitor of nuclear factor kappa B kinase subunit beta)
- IKBKG (inhibitor of nuclear factor kappa B kinase regulatory subunit gamma)
- IL1B (interleukin 1 beta)
- ILK (integrin linked kinase)
- KRT18 (keratin 18)
- LYN (LYN proto-oncogene, Src family tyrosine kinase)
- MAP3K14 (mitogen-activated protein kinase kinase kinase 14)
- MAP4K4 (mitogen-activated protein kinase kinase kinase kinase 4)
- MAPK1 (mitogen-activated protein kinase 1)
- MAPK14 (mitogen-activated protein kinase 14)
- MAPK3 (mitogen-activated protein kinase 3)
- MAPK8 (mitogen-activated protein kinase 8)
- MAPT (microtubule associated protein tau)
- MAVS (mitochondrial antiviral signaling protein)
- MSN (moesin)
- NLRC4 (NLR family CARD domain containing 4)
- NLRP1 (NLR family pyrin domain containing 1)
- NOD1 (nucleotide binding oligomerization domain containing 1)
- NOL3 (nucleolar protein 3)
- NR1H4 (nuclear receptor subfamily 1 group H member 4)
- NUCB1 (nucleobindin 1)
- NUCB2 (nucleobindin 2)
- OTUD7B (OTU deubiquitinase 7B)
- PARP2 (poly(ADP-ribose) polymerase 2)
- PCYT1A (phosphate cytidylyltransferase 1A, choline)
- PEA15 (proliferation and apoptosis adaptor protein 15)
- PIAS1 (protein inhibitor of activated STAT 1)
- PICALM (phosphatidylinositol binding clathrin assembly protein)
- PIK3R1 (phosphoinositide-3-kinase regulatory subunit 1)
- PLA2G4A (phospholipase A2 group IVA)
- PLEC (plectin)
- PRKCZ (protein kinase C zeta)
- PRKN (parkin RBR E3 ubiquitin protein ligase)
- PROKR1 (prokineticin receptor 1)
- PSEN1 (presenilin 1)
- PSEN2 (presenilin 2)
- RALBP1 (ralA binding protein 1)
- RB1 (RB transcriptional corepressor 1)
- RHOA (ras homolog family member A)
- RIGI (RNA sensor RIG-I)
- RIPK1 (receptor interacting serine/threonine kinase 1)
- RIPK2 (receptor interacting serine/threonine kinase 2)
- RYBP (RING1 and YY1 binding protein)
- SPARC (secreted protein acidic and cysteine rich)
- SQSTM1 (sequestosome 1)
- SRC (SRC proto-oncogene, non-receptor tyrosine kinase)
- SRF (serum response factor)
- STK24 (serine/threonine kinase 24)
- SUMO1 (small ubiquitin like modifier 1)
- TANK (TRAF family member associated NFKB activator)
- TBK1 (TANK binding kinase 1)
- TFCP2 (transcription factor CP2)
- TIPE2 (TNF alpha induced protein 8 like 2)
- TNFAIP3 (TNF alpha induced protein 3)
- TNFRSF10A (TNF receptor superfamily member 10a)
- TNFRSF10B (TNF receptor superfamily member 10b)
- TNFRSF1A (TNF receptor superfamily member 1A)
- TNFSF10 (TNF superfamily member 10)
- TOPORS (TOP1 binding arginine/serine rich protein, E3 ubiquitin ligase)
- TRADD (TNFRSF1A associated via death domain)
- TRAF1 (TNF receptor associated factor 1)
- TRAF2 (TNF receptor associated factor 2)
- TRAF6 (TNF receptor associated factor 6)
- UBB (ubiquitin B)
- UBE2D1 (ubiquitin conjugating enzyme E2 D1)
- UBE2L3 (ubiquitin conjugating enzyme E2 L3)
- UBE2V1 (ubiquitin conjugating enzyme E2 V1)
- USO1 (USO1 vesicle transport factor)
- VIM (vimentin)
- XIAP (X-linked inhibitor of apoptosis)

Link: http://www.ncbi.nlm.nih.gov/gene/841
